TMEM150C (Homo sapiens): relations recorded in curated interaction databases

TMEM150C interacts with DDX39A (BioGRID) [PMID 32393512].